GO term: sarcoplasm
Species: Drosophila melanogaster
Database: Gene Ontology annotations
Description: The cytoplasm of a muscle cell; includes the sarcoplasmic reticulum.
Identifier: GO:0016528
Parent terms: is a cytoplasm
Child terms with annotated genes: sarcoplasmic reticulum (12); junctional membrane complex (1)
Aspect: cellular component
Evidence codes: IDA direct assay; IEA electronic annotation

Genes annotated directly (3):
- DAAM (Dishevelled Associated Activator of Morphogenesis): located in, IDA PMID:24586196
- jp (junctophilin): located in, IEA
- Syt7 (Synaptotagmin 7): located in, IDA PMID:15263020

Further genes annotated to more specific terms (12):
Ca-Ma2d CG33061 CG4230 CG4239 CG9297 Itpr Nep4 RyR SclA SclB SERCA SPoCk
